microphthalmia
Drosophila melanogaster, Alliance of Genome Resources disease annotations

An eye disease where one or both eyeballs are abnormally small.

Identifier: DOID:10629
Synonyms: anophthalmia/microphthalmia; microphthalmos
Parent terms: is a eye disease; is a Eye Abnormalities
Child terms with annotated genes: nanophthalmos (2); optic disc anomalies with retinal and/or macular dystrophy (1); syndromic microphthalmia (11); isolated microphthalmia (4); frontonasal dysplasia 3 (2); cataract 40 (1); chondrodysplasia with platyspondyly, distinctive brachydactyly, hydrocephaly, and microphthalmia (1)
Evidence codes: IEA electronic annotation

Associated genes (12):
- AdamTS-B (ADAM metallopeptidase with thrombospondin type 1 motif B): implicated via orthology, IEA based on ADAMTS18 (Hsa)
- arr (arrow): implicated via orthology, IEA based on LRP5 (Hsa)
- Cchl (Cytochrome c heme lyase): implicated via orthology, IEA based on CYC3 (Sce), HCCS (Hsa), Hccs (Mmu)
- CG3857 (uncharacterized protein): implicated via orthology, IEA based on SMG9 (Hsa)
- disp (dispatched): implicated via orthology, IEA based on DISP1 (Hsa)
- mab-21 (mab-21): implicated, CEA (M{UAS-mab-21.F58L.HA}unspecified) PMID:36446583
- Mitf (mitf): implicated via orthology, IEA based on MITF (Hsa)
- RhoGAP102A (Rho GTPase activating protein at 102A): implicated via orthology, IEA based on Arhgap6 (Mmu)
- Rlip (Ral interacting protein): implicated via orthology, IEA based on Ralbp1 (Mmu)
- stau (staufen): implicated via orthology, IEA based on Stau2 (Rno)
- toy (twin of eyeless): implicated via orthology, IEA based on PAX6 (Hsa), Pax6 (Rno)
- Trpm (Transient receptor potential cation channel, subfamily M): implicated via orthology, IEA based on Trpm3 (Mmu)

Further genes annotated to more specific terms (18):
- CG14073 (uncharacterized protein)
- CG3328 (uncharacterized protein)
- CG33459 (uncharacterized protein)
- CG4766 (uncharacterized protein)
- D (Dichaete)
- dpp (decapentaplegic)
- Dsp1 (Dorsal switch protein 1)
- gukh (GUK-holder)
- hbn (homeobrain)
- HDAC6 (Histone deacetylase 6)
- lms (lateral muscles scarcer)
- oc (ocelliless)
- Optix (optix)
- Pph13 (PvuII-PstI homology 13)
- Rx (Retinal Homeobox)
- vnc (variable nurse cells)
- Vsx1 (Visual system homeobox 1)
- Vsx2 (Visual system homeobox 2)
